# cilium movement involved in cell motility

Organism: Danio rerio
Source: Gene Ontology annotations
Aspect: biological process
Evidence codes: IBA biological aspect of ancestor; IEA electronic annotation; IMP mutant phenotype

Movement of cilia mediated by motor proteins that contributes to the movement of a cell.

Genes annotated directly (4):
- dnah10 (dynein axonemal heavy chain 10): involved in, IBA
- dnaaf11 (dynein axonemal assembly factor 11): acts upstream of or within, IMP PMID:19395640
- rsph4a (radial spoke head component 4A): involved in, IEA
- cfap46 (cilia and flagella associated protein 46): involved in, IEA

Genes annotated directly: involved in, IEA; IBA (4):
rsph9 tekt1 tekt3 tekt4

Further genes annotated to more specific terms (31):
- cfap107 (cilia and flagella associated protein 107)
- armc2 (armadillo repeat containing 2)
- ttll1 (tubulin tyrosine ligase-like family, member 1)
- meig1 (meiosis/spermiogenesis associated 1)
- drc7 (dynein regulatory complex subunit 7)
- dnah12 (dynein, axonemal, heavy chain 12)
- cfap65 (cilia and flagella associated protein 65)
- cfap68 (cilia and flagella associated protein 68)
- cfap43 (cilia and flagella associated protein 43)
- cfap20 (cilia and flagella associated protein 20)
- ttll3 (tubulin tyrosine ligase-like family, member 3)
- cep131 (centrosomal protein 131)
- dzip1 (DAZ interacting zinc finger protein 1)
- ttc21a (tetratricopeptide repeat domain 21A)
- mettl3 (methyltransferase like 3)
- ropn1l (rhophilin associated tail protein 1-like)
- tpgs1 (tubulin polyglutamylase complex subunit 1)
- spag8 (sperm associated antigen 8)
- cfap206 (cilia and flagella associated protein 206)
- drc9 (dynein regulatory complex subunit 9)
- trpv1 (transient receptor potential cation channel, subfamily V, member 1)
- yif1b (Yip1 interacting factor homolog B (S. cerevisiae))
- lrrc23 (leucine rich repeat containing 23)
- drc4 (dynein regulatory complex subunit 4)
- dnah3 (dynein axonemal heavy chain 3)
- cfap157 (cilia and flagella associated protein 157)
- ttc12 (tetratricopeptide repeat domain 12)
- efhb (EF-hand domain family, member B)
- dnah1 (dynein, axonemal, heavy chain 1)
- iqub (IQ motif and ubiquitin domain containing)
- cfap61 (cilia and flagella associated protein 61)

Identifier: GO:0060294
Parent terms: is a cilium movement; part of cilium-dependent cell motility
Child terms with annotated genes: flagellated sperm motility (32)
